Organism: Homo sapiens
Source: Enrichr library Azimuth Cell Types 2021
Set type: marker genes of a cell type
Resource: https://azimuth.hubmapconsortium.org/

Genes (10):
- THY1 (Thy-1 cell surface antigen)
- MYH11 (myosin heavy chain 11)
- TPM1 (tropomyosin 1)
- CALD1 (caldesmon 1)
- REM1 (RRAD and GEM like GTPase 1)
- NEXN (nexilin F-actin binding protein)
- TAGLN (transgelin)
- CFH (complement factor H)
- ACTA2 (actin alpha 2, smooth muscle)
- FSTL1 (follistatin like 1)

Set: Vascular Smooth Muscle CL0000359
